Organism: Mus musculus
Source: Enrichr library Azimuth 2023
Set type: marker genes of a cell type
Resource: https://azimuth.hubmapconsortium.org/

Genes (9):
Fndc1, Chodl, Tacr1, Ndst4, Sst, Bace2, 9330158H04Rik, Crhbp, Stac

Set: Mouse Motor Cortex-cross-species cluster-Sst+ Chodl+ GABAergic Neuron
